# UPCISCC131

Organism: Homo sapiens
Source: Harmonizome dataset DepMap CRISPR Gene Dependency
Set type: cell line
Association: gene-cell line associations by sensitivity of cell line to gene knockdown
Measurement: relative cell proliferation

Oral Cavity Squamous Cell Carcinoma cell line (Cancer Dependency Map)

Genes (471):
RIPK1 ASAP2 GAL3ST3 TNFAIP3 COQ8B RAP2B OSGEPL1 TNIP1 EIF2AK3 ACY3 DUSP10 DAB2IP ZBTB3 IFTAP TASOR2 CYB5D1 ARRB2 ALDH3B2 TBX10 PLA2G3 TNR INTU CYP2W1 CLDN12 FAHD1
CUEDC2 MVP SPATA2 ZNF576 CD44 YBEY TOP1MT EEIG1 FLG PCDH1 ATPAF2 MS4A10 SYT7 NUDT8 MAP4K4 ARMC9 ZNF853 FGF19 NHEJ1 CCDC40 CCDC85B MYL6 SNX15 GNAT1 LMBR1L
DBN1 NAB2 EFEMP2 ABHD8 SDCBP2 SLC22A8 PLP1 RSRP1 AGER NAALADL1 PRG4 GARIN2 ACSM6 ZSCAN30 OR2H2 PIK3C2G FAIM2 NPDC1 MICU1 MS4A8 PLEKHG6 OR6N2 TROAP NFKB2 GSTP1
PLAAT5 EPG5 G3BP1 NRXN2 RAB41 MTERF4 LTBP3 TMA7 KCNG1 COX14 RPS6KA4 COQ9 ATG101 GRK2 CLIC4 TP63 CYLD TNNI1 NMUR2 PUS3 UBE2T ATP6V1G2 GAB1 GTPBP8 PSEN2
GUCD1 SPATA46 SCGB1D1 MECR IGF2R PMS2 KRT24 MRM3 TRAF3 BRIP1 FOXRED1 PALS1 CFAP20DC PTK2B NME6 COQ7 CALHM4 SMC1B TMEM86B FAM222A CSNK1D COX19 MACO1 C2orf72 PLA2G4F
ERCC1 EPS15 CDK8 PRDM13 ANKRD35 CAPRIN1 DMAC1 SNAI2 ZNRD2 CDC42EP2 NINJ2 GFM2 NFU1 PPP5C PTGDR2 FANCL CHMP1B ABCB5 ZNF629 NDUFAF5 ATP6V0E1 CTSW TESMIN TIE1 FGF4
ZFYVE1 PNMA8B MYO9B TRA2A OR52J3 VMAC ZNF225 GFRA4 ELOVL2 RPUSD3 DIP2B AP5Z1 RTN4IP1 SLC35A3 ZDHHC24 FANCD2 ATMIN LOX ADISSP WDFY4 NDUFA3 KIAA1614 SCO1 HSPA13 TRIT1
SLC22A6 CORIN TRMT9B IER3 ESCO1 WRAP53 MTRFR PET117 COQ6 MTFMT INPP5A DHX29 FGFR1OP2 KLF4 AMER3 FANCI APOE NES BIRC2 TFB1M ALG8 CFAP95 IKBKG OXSM ADCY10
TMEM200B ERAP2 UNCX ARL5B ARMCX6 KRT13 GTPBP10 ALG6 GTPBP3 OR4D10 NEURL4 SMARCC2 C6orf132 GNB1 TECR NDUFAF7 ADGRL1 PAPSS1 GPR174 ERCC4 STPG3 TMSB15A KRT19 LY75 FOXM1
RFNG DOLPP1 FAM89B FBXO46 CTRC CILP VPS37C THAP12 GRSF1 CXorf65 C18orf32 RB1CC1 COX4I2 RAB6B OTUB2 TCF7 REXO2 SMUG1 VEGFB RAB3B LIPT2 ADGRE3 NGRN NDUFA5 BAD
NUBPL EIF4E2 SPR GADD45GIP1 TAAR8 NRBP2 NDUFB2 CPT1A TPRX1 MAP4K2 ATG9A FCHO2 NDUFA10 CYP3A4 TIAL1 CELF4 POC5 CARS2 ASPRV1 KDM4B NHLH2 ERICH6B TGFA TIMM17A POC1B
OR9G1 CTNNA1 OTOA TMEM126B GATB CD5 IGHMBP2 STAC3 LLGL2 PACS1 CDC25A MS4A6A SLC25A19 RWDD2B FCGR2B ACAD9 CBX7 GFY PDSS1 TIMMDC1 DCP2 DPP3 KCTD17 PEBP1 CST6
SMPD3 CYP4F12 POC1A NDUFAF4 NDUFV2 ARID3C F5 NDUFA1 DAXX TWF2 PGF DDX4 C2CD4D FAAP100 TRMT44 DDRGK1 SPATA20 PMM2 TDRD10 KREMEN1 GH1 KIF22 COA6 PODXL2 ACAD10
CHUK CATSPER1 TLR9 LMF1 SV2A PFDN4 FADD RASIP1 FBXO17 NDUFB5 GLRX FBRSL1 GPIHBP1 TAPBP AFAP1L1 GPR84 ESPNL MPIG6B PAGE2 CNIH2 OR10P1 RIPK4 HACL2 NDUFB11 CCDC87
RHPN1 TFAP2A UGP2 ZNF674 CYP11B1 RERE SH3PXD2B OR4D6 DNAJB6 CASTOR1 KCNN1 NFIL3 SLC35A2 MRM2 RNASEH1 SLC25A52 FANCF AHNAK TMEM165 NOA1 MRPL22 TIMM8A CACNA1D MRPL44 TLE1
RBP3 POLG2 ZNF385A ASNSD1 OCM CMIP PHETA1 MRPS18C TRAF2 TBK1 LIPF RTN3 GSTO1 ABLIM2 CCNC CDKAL1 PLCB3 LAPTM5 IBA57 TOMM70 GUSB MED16 DARS2 ARHGAP17 EML1
SMPD4 CGAS COA3 ANKRD61 EIF3L FANCA TMEM150A WHR1 JUN ATG12 PAK2 FGD5 ARC TRO SELENOH TLK1 ATP8B2 ALDH9A1 HNRNPF RALGAPB APBA2 TRIM28 TNKS SCO2 CTRB2
KRT35 CENPU FIS1 SPACA3 CTCFL ATRX ADAP1 GCAT NDUFC1 KRTAP29-1 MRPL51 DPP8 USP32 PGM3 SIPA1 GYPC DPCD SCARB1 KCNK4 LZIC TBL1XR1 NDUFAF3 PYURF MAF1 EPHA4
CHRM1 MBLAC1 NACC2 MRPL20 MTRF1L ZNF837 TFPT HEXIM2 SOX15 GLMN NOX5 CKAP2L ID3 LRRC66 SLC25A26 LCP2 CENPP NTMT1 CCDC97 KHDRBS2 BAIAP2L2

Link: https://depmap.org/portal/cell_line/ACH-001699
